Stromme syndrome
Homo sapiens, Rat Genome Database disease ontology annotations

A primary ciliary dyskinesia that is characterized by autosomal recessive inheritance and ciliopathy with some type of intestinal atresia, variable ocular abnormalities, microcephaly, and has material basis in compound heterozygous mutation in the CENPF gene on chromosome 1q41.

Identifier: DOID:0110595
Synonyms: apple peel syndrome with microcephaly and ocular anomalies; CENPF-RELATED CONDITION; CENPF-RELATED DISORDERS; CILD31; jejunal atresia with microcephaly and ocular anomalies; lethal fetal brain malformation-duodenal atresia-bilateral renal hypoplasia syndrome
Parent terms: is a intestinal atresia; is a microcephaly; is a syndrome; is a Eye Abnormalities; is a primary ciliary dyskinesia
Evidence codes: EXP inferred from experiment; IAGP association of genotype and phenotype

Genes annotated directly (1):
- CENPF (centromere protein F): EXP from CTD; IAGP from ClinVar; IAGP from OMIM; 4 more
